Organism: Homo sapiens
Source: Enrichr library Rare Diseases AutoRIF Gene Lists
Set type: genes associated with a disease
Resource: https://amp.pharm.mssm.edu/geneshot/

Genes (25):
FRMD7, SALL1, MLANA, FGFR1, CASK, EP300, TLR4, MED12, CHAT, NOD2, FREM1, SPINT2, FRAS1, POLE, OMP, PTER, STAR, MID1, SALL4, CCNQ, TRPM1, IHH, FGFR2, BAD, ITCH

Set: Ocular coloboma-imperforate anus
